Organism: Mus musculus
Source: miEAA, GO Annotations indirect mature

microRNAs (21):
- mmu-miR-17-5p
- mmu-miR-21a-5p
- mmu-miR-29c-3p
- mmu-miR-3069-5p
- mmu-miR-3089-5p
- mmu-miR-452-3p
- mmu-miR-466d-5p
- mmu-miR-466h-5p
- mmu-miR-466i-5p
- mmu-miR-466j
- mmu-miR-466k
- mmu-miR-466l-5p
- mmu-miR-466m-5p
- mmu-miR-466n-5p
- mmu-miR-484
- mmu-miR-5104
- mmu-miR-5134-5p
- mmu-miR-544-3p
- mmu-miR-669m-5p
- mmu-miR-7b-5p
- mmu-miR-871-5p

microRNA set: response to UV-C (GO:0010225)
